# ventricular dysfunction

Organism: Homo sapiens
Source: Harmonizome dataset GAD Gene-Disease Associations
Set type: disease
Association: gene-disease associations curated from genetic association studies
Measurement: genetic association by data aggregation from genome-wide association and other genetic association studies

Genes (7):
CORIN, NPPA, NPPB, NPPC, NPR1, NPR2, NPR3
